# negative regulation of nucleotide-binding oligomerization domain containing 1 signaling pathway

Organism: Rattus norvegicus
Source: Gene Ontology annotations
Aspect: biological process
Evidence codes: IEA electronic annotation; ISO sequence orthology

Any process that stops, prevents, or reduces the frequency, rate, or extent of the nucleotide-binding oligomerization domain containing 1 (NOD1) pathway.

Genes annotated directly (1):
- Tnfaip3 (TNF alpha induced protein 3): involved in, IEA; ISO

Identifier: GO:0070429
Synonyms: negative regulation of NOD1 signaling pathway; negative regulation of nucleotide-binding oligomerization domain containing 1 signalling pathway
Parent terms: is a negative regulation of nucleotide-binding domain, leucine rich repeat containing receptor signaling pathway; is a regulation of nucleotide-binding oligomerization domain containing 1 signaling pathway
Regulates: negatively regulates nucleotide-binding oligomerization domain containing 1 signaling pathway
